Organism: Rattus norvegicus
Source: Rat Genome Database disease ontology annotations
Evidence codes: ISO sequence orthology

Genes annotated directly (3):
- Slc34a1 (solute carrier family 34 member 1): ISO from CTD
- Cyp24a1 (cytochrome P450, family 24, subfamily a, polypeptide 1): ISO from CTD
- Alpl (alkaline phosphatase, biomineralization associated): ISO from ClinVar PMID:25741868

Further genes annotated to more specific terms (1):
- Kl (Klotho)

Disease: Infantile Hypercalcemia
Identifier: DOID:9005216
Parent terms: is a hypercalcemia; is a Infant, Newborn, Diseases
Child terms with annotated genes: infantile hypercalcemia 2 (1); infantile hypercalcemia 1 (2)
